# autoinflammatory syndrome with cytopenia, hyperzincemia, and hypercalprotectinemia

Organism: Danio rerio
Source: Alliance of Genome Resources disease annotations
Evidence codes: IEA electronic annotation

A vitamin metabolic disorder characterized by recurrent infections, hepatosplenomegaly, anemia (unresponsive to iron supplementation) and chronic systemic inflammation in the presence of high plasma concentrations of zinc and calprotectin that has material basis in heterozygous mutation in the PSTPIP1 gene on chromosome 15q24.

Associated genes (2):
- pstpip1a (proline-serine-threonine phosphatase interacting protein 1a): implicated via orthology, IEA based on PSTPIP1 (Hsa)
- pstpip1b (proline-serine-threonine phosphatase interacting protein 1b): implicated via orthology, IEA based on PSTPIP1 (Hsa)

Identifier: DOID:0061185
Synonyms: AICZC; hyperzincemia with functional zinc depletion; HZHC syndrome
Parent terms: is a vitamin metabolic disorder; is a autosomal dominant disease; is a Hyperzincemia and Hypercalprotectinemia
